Joubert Syndrome 16
Danio rerio, Alliance of Genome Resources disease annotations

A Joubert syndrome characterized by molar tooth sign on brain imaging, oculomotor apraxia, variable coloboma, and rare kidney involvement that has material basis in homozygous mutation in the TMEM138 gene on chromosome 11q.

Identifier: DOID:0110985
Synonyms: JBTS16; TMEM138-RELATED CONDITION
Parent terms: is a Joubert syndrome
Evidence codes: IEA electronic annotation

Associated genes (1):
- tmem138 (transmembrane protein 138): implicated via orthology, IEA based on TMEM138 (Hsa)
